# oligodendroglioma

Organism: Rattus norvegicus
Source: Rat Genome Database disease ontology annotations
Evidence codes: ISO sequence orthology

A relatively slow-growing glioma that is derived from oligodendrocytes and tends to occur in the cerebral hemispheres, thalamus, or lateral ventricle. They may present at any age, but are most frequent in the third to fifth decades, with an earlier incidence peak in the first decade. Histologically, these tumors are encapsulated, relatively avascular, and tend to form cysts and microcalcifications. Neoplastic cells tend to have small round nuclei surrounded by unstained nuclei. The tumors may vary from well-differentiated to highly anaplastic forms. (From DeVita et al., Cancer: Principles and Practice of Oncology, 5th ed, p2052; Adams et al., Principles of Neurology, 6th ed, p655)

Genes annotated directly (13):
- Atrx (ATRX, chromatin remodeler): ISO from ClinVar
- Camk2b (calcium/calmodulin-dependent protein kinase II beta): disease progression, ISO PMID:15750623
- Cic (capicua transcriptional repressor): ISO from ClinVar PMID:21817013
- Dtx1 (deltex E3 ubiquitin ligase 1): ISO from CTD PMID:21127729
- Egf (epidermal growth factor): susceptibility, ISO PMID:17473192
- Gdnf (glial cell derived neurotrophic factor): ISO from CTD PMID:19138852
- Hes1 (hes family bHLH transcription factor 1): ISO from CTD PMID:21127729
- Hey1 (hes-related family bHLH transcription factor with YRPW motif 1): ISO from CTD PMID:21127729
- Idh1 (isocitrate dehydrogenase (NADP(+)) 1): ISO from CTD PMID:20160062
- Idh2 (isocitrate dehydrogenase (NADP(+)) 2): ISO from CTD PMID:20160062
- Mgmt (O-6-methylguanine-DNA methyltransferase): ISO PMID:15455350
- Ptges3 (prostaglandin E synthase 3): ISO PMID:19347995
- Rb1 (RB transcriptional corepressor 1): disease progression, ISO PMID:15970925

Identifier: DOID:3181
Synonyms: oligodendroblastoma; oligodendroblastomas; oligodendroglial neoplasm; oligodendroglial tumor; oligodendrogliomas; well differentiated oligodendroglioma
Parent terms: is a high grade glioma
Child terms with annotated genes: anaplastic oligodendroglioma (1)
